GO term: extrinsic component of synaptic vesicle membrane
Species: Bos taurus
Database: Gene Ontology annotations
Description: The component of the synaptic vesicle membrane consisting of gene products and protein complexes that are loosely bound to one of its surfaces, but not integrated into the hydrophobic region.
Identifier: GO:0098850
Parent terms: is a extrinsic component of organelle membrane; part of synaptic vesicle membrane
Aspect: cellular component
Evidence codes: EXP inferred from experiment; IBA biological aspect of ancestor; IDA direct assay; IEP expression pattern

Genes annotated directly (2):
- GAPDH (glyceraldehyde-3-phosphate dehydrogenase): is active in, EXP (part of cerebral hemisphere) PMID:12488440; IDA (part of cerebral hemisphere) PMID:12488440; IEP (part of cerebral hemisphere) PMID:12488440
- RPH3A (rabphilin 3A): is active in, IBA
